Gene set: PMC6547541-13059 2019 1713 MOESM2 ESM.xlsx-Eig UP-Unnamed 22
Species: Homo sapiens
Database: Enrichr library Rummagene signatures
Study: PMC6547541
Set type: gene sets mined from supplementary tables of open-access papers
Resource: https://rummagene.com/

Labelled up (78):
RAB26, PYCARD, HLA-DRA, FZD8, LGALS9B, RILP, SIGIRR, SYP, RCC2, PIGR, RGS11, TSPYL2, RUNDC3A, TRIM6, LGALS9, GRB7, LRRC8E, HSPG2, WFS1, IFIT2, POU2F3, NKX2-2, RASSF9, RGMA, GNAO1,
PSME1, HLA-DRB3, HLA-DQB2, SPNS2, HLA-DQB1, SHMT1, SRF, MEIS3, NR6A1, SFRP5, SV2A, MEIS3P2, IFITM2, RGS3, SSH3, MUC20, SYT7, UNC13A, TMPRSS3, MEIS3P1, NCK2, TMC6, GATM, KRT8, PSD,
PF4, TMEM139, ZBTB42, TXN, KCNJ16, RRAS, TUBB4A, NFASC, RIMBP2, NEUROD1, PF4V1, TMEM63A, SPTBN4, IFITM3, PTPRN, ZFP36L2, SLC38A3, KCNQ4, LARP1, HLA-DRB5, PROM2, HLA-DRB1, MYT1L, LGALS9C, KCNMA1,
HLA-DRB4, TRIOBP, TESC
